Gene set: 20145155-Table3
Species: Homo sapiens
Database: Harmonizome dataset GeneSigDB Published Gene Signatures
Study: PMID:20145155
Link: http://genesigdb.org/genesigdb/signaturedetail.jsp?signatureId=20145155-Table3
Set type: PubMedID
Association: gene-PubMedID associations by PubMedID of publication reporting gene signature
Measurement: association by data aggregation

Genes (31):
- RPL18A (ribosomal protein L18a)
- SNORA67 (small nucleolar RNA, H/ACA box 67)
- RPL36 (ribosomal protein L36)
- CDK2AP1 (cyclin dependent kinase 2 associated protein 1)
- IDH3A (isocitrate dehydrogenase (NAD(+)) 3 catalytic subunit alpha)
- OLIG2 (oligodendrocyte transcription factor 2)
- MAG (myelin associated glycoprotein)
- EIF3M (eukaryotic translation initiation factor 3 subunit M)
- SDHD (succinate dehydrogenase complex subunit D)
- CKS2 (CDC28 protein kinase regulatory subunit 2)
- OAZ1 (ornithine decarboxylase antizyme 1)
- MOG (myelin oligodendrocyte glycoprotein)
- TRA2B (transformer 2 beta homolog)
- NCAM1 (neural cell adhesion molecule 1)
- CDK4 (cyclin dependent kinase 4)
- SNCA (synuclein alpha)
- FGFR2 (fibroblast growth factor receptor 2)
- RPS21 (ribosomal protein S21)
- MBP (myelin basic protein)
- SUMO4 (small ubiquitin like modifier 4)
- FAIM2 (Fas apoptotic inhibitory molecule 2)
- EIF2AK1 (eukaryotic translation initiation factor 2 alpha kinase 1)
- SUMO1 (small ubiquitin like modifier 1)
- COXFA4 (cytochrome c oxidase associated subunit FA4)
- EEF2 (eukaryotic translation elongation factor 2)
- MYCBP (MYC binding protein)
- COX7B (cytochrome c oxidase subunit 7B)
- PDIA6 (protein disulfide isomerase family A member 6)
- CYCS (cytochrome c, somatic)
- TGFB2 (transforming growth factor beta 2)
- GABBR1 (gamma-aminobutyric acid type B receptor subunit 1)
